Organism: Homo sapiens
Source: Human Reference Atlas ASCT+B tables
Organ: allen brain
References: Siletti, Kimberly et al. 2022. "Transcriptomic diversity of cell types across the adult human brain." bioRxiv. https://doi.org/10.1101/2022.10.12.511898; https://doi.org/10.1101/2022.10.12.511898

Gene markers (3):
GABRQ, LRP2, RP11-622O11.6

Cell type: L5ET_117, allen brain
Located in: gray matter of forebrain
